Organism: Homo sapiens
Source: Orphanet rare diseases and associated genes

Associated genes (1):
- HPGD (15-hydroxyprostaglandin dehydrogenase): disease-causing germline mutation(s), PMID:18500342 PMID:21438135

Disease: Cranio-osteoarthropathy
Cranio-osteoarthropathy (COA) is a form of primary hypertrophic osteoarthropathy characterized by delayed closure of the cranial sutures and fontanels, digital clubbing, arthropathy, and periostosis.
Identifier: ORPHA:1525
Parent terms: is a Primary hypertrophic osteoarthropathy
